Gene list: retinal neural layer
Species: Danio rerio
Database: FishEnrichr library Anatomy GeneRIF Predicted zscore
Set type: genes predicted for the term from their co-expression with genes already linked to it

Genes (42):
ascl1a, boc, cdh2, col4a6, crb1, dla, dld, dmbx1a, elovl4b, epha4a, fabp7a, fbn3, gbx2, gli1, gli2a, gli2b, gnat2, greb1, kdm6ba, kera, lamb1a, meis1b, ndrg1b, notch3, nr2e1,
nr2f1a, otx2b, pax6a, pax6b, pitx2, pou3f2b, prom1b, ptch2, rho, six3b, smo, sox2, tfap2a, vangl2, vsx1, vsx2, yap1
